Structure: P11.ap
Species: Caenorhabditis elegans
Database: Alliance of Genome Resources curated wild-type expression
Description: post-embryonic cell of pedigree P11.ap
Identifier: WBbt:0007229
Parent terms: is a post-embryonic cell

Genes expressed here (1):
- mab-5 (Homeobox protein mab-5): (Nematoda Life Stage, immunohistochemistry) PMID:8103754
